Organism: Mus musculus
Source: miEAA, GO Annotations indirect mature

microRNAs (6):
mmu-miR-196b-5p mmu-miR-9-5p mmu-miR-324-3p mmu-miR-340-5p mmu-miR-425-5p mmu-miR-196a-5p

microRNA set: positive regulation of tolerance induction to self antigen (GO:0002651)
